# asymmetric neuroblast division

Organism: Caenorhabditis elegans
Source: Gene Ontology annotations
Aspect: biological process
Evidence codes: IEA electronic annotation; IGI genetic interaction; IMP mutant phenotype

The process resulting in the physical partitioning and separation of a neuroblast into two daughter cells with different developmental potentials.

Genes annotated directly (12):
- pig-1 (Maternal embryonic leucine zipper kinase): involved in, IGI with ced-3 (occurs in ABplapppap; occurs in ABprapppap) PMID:16774992; IGI with egl-1 PMID:16774992; IGI with ham-1 (occurs in ABplapppap; occurs in ABprapppap) PMID:16774992; IMP (occurs in ABplapppap; occurs in ABprapppap; occurs in MSpaaaaa; occurs in QL.p) PMID:16774992; 8 more
- sptf-3 (Specificity protein transcription factor 3): involved in, IMP (part of neuroblast development) PMID:23851392
- ham-1 (Stork-head box protein ham-1): involved in, IGI with pig-1 (occurs in ABplapppap; occurs in ABprapppap) PMID:16774992; IMP (occurs in ABplapppap; occurs in ABprapppap) PMID:16774992; IMP PMID:23946438; IMP PMID:26703426; 1 more
- egl-13 (HMG box domain-containing protein;Transcription factor egl-13): involved in, IMP PMID:23946438
- cnt-2 (Arf-GAP with ANK repeat and PH domain-containing protein cnt-2): involved in, IMP PMID:21596567
- mop-25.2 (MO25-like protein 2): involved in, IGI with ced-3 (occurs in QR.p; occurs in QL.p) PMID:23267054; IMP (occurs in QR.p; occurs in QL.p) PMID:23267054
- strd-1 (STE20-related kinase adapter protein strd-1): involved in, IGI with ced-3 (occurs in QR.p; occurs in QL.p; occurs in PLM) PMID:23267054; IGI with pig-1 (occurs in QR.p; occurs in QL.p; occurs in PLM) PMID:23267054; IMP (occurs in QR.p; occurs in QL.p) PMID:23267054
- egl-44 (TEA domain-containing protein;Transcription enhancer factor-like protein egl-44): involved in, IMP PMID:23946438
- par-4 (Serine/threonine-protein kinase par-4): involved in, IGI with ced-3 (occurs in QR.p; occurs in QL.p) PMID:23267054; IGI with pig-1 (occurs in QR.p; occurs in QL.p) PMID:23267054; IMP (occurs in QR.p; occurs in QL.p) PMID:23267054
- nmy-2 (Myosin-11): involved in, IMP PMID:20929735
- scrt-1 (C2H2-type domain-containing protein): involved in, IEA
- par-1 (Serine/threonine-protein kinase par-1): involved in, IGI with pig-1 (occurs in QR.p; occurs in QL.p) PMID:23267054

Further genes annotated to more specific terms (1):
- cam-1 (Tyrosine-protein kinase receptor cam-1)

Identifier: GO:0055059
Parent terms: is a asymmetric cell division; is a cell fate commitment; is a neuroblast division
Child terms with annotated genes: establishment or maintenance of neuroblast polarity (1)
